GO term: NAD+ catabolic process
Species: Xenopus tropicalis
Database: Gene Ontology annotations
Description: The chemical reactions and pathways resulting in the breakdown of nicotinamide adenine dinucleotide (NAD+), a coenzyme that interconverts with its reduced form, NADH, in many redox and catabolic reactions.
Identifier: GO:0019677
Synonyms: NAD (oxidized) catabolic process; NAD (oxidized) catabolism; NAD (reduced) catabolic process; NAD (reduced) catabolism; NAD breakdown; NAD catabolic process
Parent terms: is a purine nucleotide catabolic process; is a pyridine nucleotide catabolic process; is a NAD+ metabolic process
Aspect: biological process
Evidence codes: IBA biological aspect of ancestor; IEA electronic annotation

Genes annotated directly (3):
- nudt12 (nudix hydrolase 12): involved in, IBA
- nudt17 (nudix hydrolase 17): involved in, IBA
- sarm1 (sterile alpha and TIR motif containing 1): acts upstream of or within, IEA
